Organism: Homo sapiens
Source: Alliance of Genome Resources disease annotations
Evidence codes: IAGP association of genotype and phenotype; IMP mutant phenotype

Associated genes (1):
- TSC1 (TSC complex subunit 1): implicated, IMP PMID:26019056; IAGP

Disease: tuberous sclerosis 1
A tuberous sclerosis that is characterized by hamartomas in multiple organ systems and has material basis in heterozygous mutation in the TSC1 gene on chromosome 9q34.
Identifier: DOID:0080324
Synonyms: TSC1
Parent terms: is a tuberous sclerosis
